# DIETHYLPROPION

Organism: Homo sapiens
Source: Probes & Drugs

Targets (9):
- ADRA2A (adrenoceptor alpha 2A): biochemical pActivity 5.35
- ADRA2B (adrenoceptor alpha 2B): biochemical pActivity 4.89
- HRH1 (histamine receptor H1): biochemical pActivity 4.92
- HTR2A (5-hydroxytryptamine receptor 2A): biochemical pActivity 5.12
- KCNH2 (potassium voltage-gated channel subfamily H member 2): biochemical pActivity 5.19
- PGR (progesterone receptor): biochemical pActivity 6.66
- SLC6A2 (solute carrier family 6 member 2): inhibitor
- SLC6A3 (solute carrier family 6 member 3): inhibitor; drug target
- SLC6A4 (solute carrier family 6 member 4): inhibitor
